Gene list: Neurodegeneration MP:0002229
Species: Mus musculus
Database: Enrichr library MGI Mammalian Phenotype Level 4 2024
Set type: genes associated with a phenotype
Resource: http://www.informatics.jax.org/

Genes (70):
- Acbd5 (acyl-Coenzyme A binding domain containing 5)
- Aga (aspartylglucosaminidase)
- Als2 (alsin Rho guanine nucleotide exchange factor)
- Hap1 (huntingtin-associated protein 1)
- Atxn3 (ataxin 3)
- Cacna1g (calcium channel, voltage-dependent, T type, alpha 1G subunit)
- Cd40lg (CD40 ligand)
- Cdnf (cerebral dopamine neurotrophic factor)
- Cisd2 (CDGSH iron sulfur domain 2)
- Clcc1 (chloride channel CLIC-like 1)
- Clcn2 (chloride channel, voltage-sensitive 2)
- Clcn7 (chloride channel, voltage-sensitive 7)
- Csf1r (colony stimulating factor 1 receptor)
- Dst (dystonin)
- Eef1a2 (eukaryotic translation elongation factor 1 alpha 2)
- Fig4 (FIG4 phosphoinositide 5-phosphatase)
- Fshr (follicle stimulating hormone receptor)
- Gcdh (glutaryl-Coenzyme A dehydrogenase)
- Gigyf2 (GRB10 interacting GYF protein 2)
- Gjc2 (gap junction protein, gamma 2)
- Grn (granulin)
- Hexb (hexosaminidase B)
- Hprt1 (hypoxanthine phosphoribosyltransferase 1)
- Htra2 (HtrA serine peptidase 2)
- Il33 (interleukin 33)
- Inpp4a (inositol polyphosphate-4-phosphatase, type I)
- Jhy (junctional cadherin complex regulator)
- Lancl1 (LanC (bacterial lantibiotic synthetase component C)-like 1)
- Lgi1 (leucine-rich repeat LGI family, member 1)
- Marchf7 (membrane associated ring-CH-type finger 7)
- Mrpl3 (mitochondrial ribosomal protein L3)
- Ndufs4 (NADH:ubiquinone oxidoreductase core subunit S4)
- Nemf (nuclear export mediator factor)
- Npc1 (NPC intracellular cholesterol transporter 1)
- Ntrk2 (neurotrophic tyrosine kinase, receptor, type 2)
- Ogg1 (8-oxoguanine DNA-glycosylase 1)
- Oxr1 (oxidation resistance 1)
- Pitpna (phosphatidylinositol transfer protein, alpha)
- Pla2g6 (phospholipase A2, group VI)
- Plp1 (proteolipid protein (myelin) 1)
- Ppargc1a (peroxisome proliferative activated receptor, gamma, coactivator 1 alpha)
- Ppt1 (palmitoyl-protein thioesterase 1)
- Prnp (prion protein)
- Psen1 (presenilin 1)
- Ptbp2 (polypyrimidine tract binding protein 2)
- Rb1 (RB transcriptional corepressor 1)
- Scarb2 (scavenger receptor class B, member 2)
- Sh3tc2 (SH3 domain and tetratricopeptide repeats 2)
- Slc12a6 (solute carrier family 12, member 6)
- Slc19a3 (solute carrier family 19, member 3)
- Slc33a1 (solute carrier family 33 (acetyl-CoA transporter), member 1)
- Slc8a3 (solute carrier family 8 (sodium/calcium exchanger), member 3)
- Sod2 (superoxide dismutase 2, mitochondrial)
- Srr (serine racemase)
- Stxbp1 (syntaxin binding protein 1)
- Stxbp5l (syntaxin binding protein 5-like)
- Tecpr2 (tectonin beta-propeller repeat containing 2)
- Tmem184b (transmembrane protein 184b)
- Tor1a (torsin family 1, member A (torsin A))
- Tpp1 (tripeptidyl peptidase I)
- Trim2 (tripartite motif-containing 2)
- Trp73 (transformation related protein 73)
- Ttpa (tocopherol (alpha) transfer protein)
- Uchl1 (ubiquitin carboxy-terminal hydrolase L1)
- Vegfa (vascular endothelial growth factor A)
- Vps35 (VPS35 retromer complex component)
- Wdr45 (WD repeat domain 45)
- Zbtb20 (zinc finger and BTB domain containing 20)
- Zfp106 (zinc finger protein 106)
- ZNF597
